# nucleoside phosphate biosynthetic process (GO:1901293)

Organism: Mus musculus
Source: miEAA, GO Annotations indirect mature

microRNAs (2):
mmu-miR-338-5p, mmu-miR-3065-5p
